Organism: Homo sapiens
Source: DGIdb

Targets (6):
- CSF3R (colony stimulating factor 3 receptor): JAX-CKB
- FLT3 (fms related receptor tyrosine kinase 3): JAX-CKB
- JAK1 (Janus kinase 1): inhibitor; GuideToPharmacology, MyCancerGenome
- JAK2 (Janus kinase 2): inhibitor; GuideToPharmacology, JAX-CKB, MyCancerGenome, TALC
- JAK3 (Janus kinase 3): inhibitor; GuideToPharmacology
- RET (ret proto-oncogene): JAX-CKB

Compound: AZD1480
